# Mouse Motor Cortex-cluster-Lamp5+ Egln3+ GABAergic Neuron 2

Organism: Mus musculus
Source: Enrichr library Azimuth 2023
Set type: marker genes of a cell type
Resource: https://azimuth.hubmapconsortium.org/

Genes (9):
- Nrg1 (neuregulin 1)
- Nxph1 (neurexophilin 1)
- Crim1 (cysteine rich transmembrane BMP regulator 1)
- Ptprm (protein tyrosine phosphatase receptor type M)
- Fgf13 (fibroblast growth factor 13)
- Lamp5 (lysosomal-associated membrane protein family, member 5)
- D030045P18Rik (RIKEN cDNA D030045P18 gene)
- Cdh18 (cadherin 18)
- Egln3 (egl-9 family hypoxia-inducible factor 3)
